Organism: Homo sapiens
Source: Harmonizome dataset GO Biological Process Annotations
Set type: biological process
Association: gene-biological process associations from curated gene annotations
Measurement: association by literature curation

Genes (10):
- SHH (sonic hedgehog signaling molecule)
- FGF10 (fibroblast growth factor 10)
- COL2A1 (collagen type II alpha 1 chain)
- WNT3 (Wnt family member 3)
- SOX9 (SRY-box transcription factor 9)
- SOX11 (SRY-box transcription factor 11)
- SEMA3C (semaphorin 3C)
- SOX4 (SRY-box transcription factor 4)
- PLXNA2 (plexin A2)
- FGFR2 (fibroblast growth factor receptor 2)

Gene list: limb bud formation
The process pertaining to the initial formation of a limb bud from unspecified parts. This process begins with the formation of a local condensation of mesenchyme cells within the prospective limb field, and ends when a limb bud is recognizable. (Gene Ontology, GO_0060174)
Link: http://amigo.geneontology.org/amigo/term/GO:0060174
